# Primordial germ cell, Ovary

Organism: Homo sapiens
Source: CellMarker 2.0
Tissue: Ovary
Condition: normal

Marker genes (2):
- DDX4 (DEAD-box helicase 4): reported as VASA; experiment (PMID 24568237)
- DPPA3 (developmental pluripotency associated 3): reported as STELLA; experiment (PMID 24568237)

Cell Ontology: CL:0000670
Papers: Dynamics associated with spontaneous differentiation of ovarian stem cells in vitro. Journal of ovarian research 2014 (PMID 24568237)
